Arnt2 (aryl hydrocarbon receptor nuclear translocator 2)
Mus musculus, RegNetwork

Targets (3):
Hif1a, Epas1, Atp6v1a
